Squamous Cell Carcinoma, Esophageal
Homo sapiens, miEAA, HMDD precursor

microRNAs (119):
- hsa-mir-133a-1
- hsa-mir-10b
- hsa-mir-127
- hsa-mir-574
- hsa-mir-129-2
- hsa-let-7e
- hsa-mir-1288
- hsa-mir-126
- hsa-mir-106a
- hsa-mir-28
- hsa-mir-193b
- hsa-mir-217
- hsa-mir-148a
- hsa-mir-25
- hsa-mir-142
- hsa-mir-6775
- hsa-mir-130b
- hsa-mir-93
- hsa-mir-1291
- hsa-mir-33b
- hsa-mir-210
- hsa-mir-223
- hsa-mir-21
- hsa-mir-143
- hsa-mir-150
- hsa-mir-10a
- hsa-mir-4293
- hsa-mir-184
- hsa-mir-483
- hsa-mir-15a
- hsa-mir-1297
- hsa-mir-17
- hsa-mir-375
- hsa-mir-18a
- hsa-mir-219a-1
- hsa-mir-203a
- hsa-mir-889
- hsa-mir-520a
- hsa-mir-214
- hsa-mir-27a
- hsa-mir-29c
- hsa-mir-23a
- hsa-mir-526b
- hsa-mir-423
- hsa-mir-200b
- hsa-mir-200a
- hsa-mir-5692b
- hsa-mir-192
- hsa-mir-196a-2
- hsa-mir-26a-1
- hsa-mir-675
- hsa-mir-133a-2
- hsa-mir-183
- hsa-let-7a-5p
- hsa-mir-181c
- hsa-mir-494
- hsa-mir-338
- hsa-mir-337
- hsa-mir-224
- hsa-mir-23b
- hsa-mir-19a
- hsa-mir-139
- hsa-mir-499a
- hsa-mir-99b
- hsa-mir-155
- hsa-mir-939
- hsa-mir-449a
- hsa-mir-30a
- hsa-mir-125a
- hsa-mir-152
- hsa-mir-145
- hsa-mir-208a
- hsa-mir-100
- hsa-mir-622
- hsa-mir-202
- hsa-mir-630
- hsa-mir-92b
- hsa-mir-133b
- hsa-mir-367
- hsa-mir-195
- hsa-mir-107
- hsa-mir-34a
- hsa-mir-1290
- hsa-mir-193a
- hsa-mir-205
- hsa-mir-608
- hsa-mir-1179
- hsa-mir-577
- hsa-mir-181d
- hsa-mir-302b
- hsa-mir-34b
- hsa-mir-449b
- hsa-mir-146b
- hsa-mir-106b
- hsa-mir-655
- hsa-mir-20a
- hsa-mir-424
- hsa-mir-376a-1
- hsa-mir-26b
- hsa-mir-508
- hsa-mir-638
- hsa-mir-185
- hsa-mir-382
- hsa-mir-373
- hsa-mir-186
- hsa-mir-3651
- hsa-mir-146a
- hsa-mir-31
- hsa-mir-942
- hsa-mir-370
- hsa-mir-335
- hsa-mir-383
- hsa-mir-30d
- hsa-mir-498
- hsa-mir-141
- hsa-mir-98
- hsa-mir-34c
- hsa-mir-1294
- hsa-mir-296
